AMODIAQUINE
Homo sapiens, Probes & Drugs

Targets (29):
- APP (amyloid beta precursor protein): cellular pActivity 5.34
- OPRM1 (opioid receptor mu 1): biochemical pActivity 4.96
- PTGS2 (prostaglandin-endoperoxide synthase 2): biochemical pActivity 5.18
- CYP3A4 (cytochrome P450 family 3 subfamily A member 4): biochemical pActivity 4.55
- SLC6A2 (solute carrier family 6 member 2): biochemical pActivity 5.1
- CYP1A2 (cytochrome P450 family 1 subfamily A member 2): biochemical pActivity 4.82
- DAO (D-amino acid oxidase): biochemical pActivity 4.01
- CHRM1 (cholinergic receptor muscarinic 1): biochemical pActivity 4.96
- CYP2C19 (cytochrome P450 family 2 subfamily C member 19): biochemical pActivity 4.07
- HNMT (histamine N-methyltransferase): inhibitor; biochemical pActivity 7.72
- LEF: biochemical pActivity 5.0
- CYP2C9 (cytochrome P450 family 2 subfamily C member 9): biochemical pActivity 4.21
- HTR2B (5-hydroxytryptamine receptor 2B): cellular pActivity 5.82
- HPSE (heparanase): biochemical pActivity 4.28
- CHRM2 (cholinergic receptor muscarinic 2): cellular pActivity 4.58
- REP: biochemical pActivity 5.9
- KCNH2 (potassium voltage-gated channel subfamily H member 2): biochemical pActivity 5.9
- ABCB11 (ATP binding cassette subfamily B member 11): biochemical pActivity 4.11
- DRD2 (dopamine receptor D2): biochemical pActivity 5.05
- HIF1A (hypoxia inducible factor 1 subunit alpha): biochemical pActivity 5.3
- GAA (alpha glucosidase): biochemical pActivity 4.75
- SLC6A3 (solute carrier family 6 member 3): biochemical pActivity 4.8
- HRH3 (histamine receptor H3): biochemical pActivity 5.01
- CYP2J2 (cytochrome P450 family 2 subfamily J member 2): biochemical pActivity 6.0
- CYP2D6 (cytochrome P450 family 2 subfamily D member 6 (gene/pseudogene)): biochemical pActivity 5.21
- NR4A2 (nuclear receptor subfamily 4 group A member 2): biochemical pActivity 4.7; cellular pActivity 4.39
- ADRA2C (adrenoceptor alpha 2C): biochemical pActivity 5.32
- CYP2C8 (cytochrome P450 family 2 subfamily C member 8): biochemical pActivity 5.57
- HTR1A (5-hydroxytryptamine receptor 1A): cellular pActivity 4.89
